nucleosome organization (GO:0034728)
Homo sapiens, miEAA, GO Annotations indirect mature

microRNAs (89):
- hsa-miR-4726-3p
- hsa-miR-500b-5p
- hsa-miR-32-5p
- hsa-miR-4666a-5p
- hsa-miR-3612
- hsa-miR-6815-3p
- hsa-miR-21-5p
- hsa-miR-499a-3p
- hsa-miR-615-3p
- hsa-miR-6792-5p
- hsa-miR-652-3p
- hsa-miR-27a-3p
- hsa-miR-570-3p
- hsa-miR-450a-5p
- hsa-miR-3681-3p
- hsa-miR-3658
- hsa-miR-4474-3p
- hsa-miR-216a-3p
- hsa-miR-378a-5p
- hsa-miR-6809-5p
- hsa-miR-208b-3p
- hsa-miR-501-5p
- hsa-miR-3613-3p
- hsa-miR-650
- hsa-let-7b-5p
- hsa-miR-7849-3p
- hsa-miR-222-3p
- hsa-miR-199b-5p
- hsa-miR-4691-3p
- hsa-miR-196b-5p
- hsa-miR-4309
- hsa-miR-499b-3p
- hsa-miR-7856-5p
- hsa-miR-5702
- hsa-miR-1244
- hsa-miR-6891-5p
- hsa-miR-4735-3p
- hsa-miR-3200-3p
- hsa-miR-484
- hsa-miR-499a-5p
- hsa-let-7a-5p
- hsa-miR-3173-3p
- hsa-miR-30a-5p
- hsa-miR-30e-5p
- hsa-miR-4719
- hsa-miR-103b
- hsa-miR-3129-5p
- hsa-miR-199b-3p
- hsa-miR-30d-5p
- hsa-miR-3194-5p
- hsa-miR-130b-5p
- hsa-miR-194-5p
- hsa-miR-30b-5p
- hsa-miR-199a-3p
- hsa-miR-98-5p
- hsa-miR-18b-5p
- hsa-miR-4275
- hsa-miR-548n
- hsa-miR-10a-5p
- hsa-miR-18a-5p
- hsa-miR-186-5p
- hsa-miR-362-5p
- hsa-miR-27b-3p
- hsa-miR-8054
- hsa-miR-208a-3p
- hsa-miR-510-3p
- hsa-miR-128-3p
- hsa-let-7c-5p
- hsa-miR-3617-5p
- hsa-miR-513a-5p
- hsa-miR-1179
- hsa-miR-4503
- hsa-miR-4294
- hsa-miR-30c-5p
- hsa-miR-125b-5p
- hsa-miR-4700-3p
- hsa-miR-3667-5p
- hsa-miR-3198
- hsa-miR-26a-5p
- hsa-miR-4695-5p
- hsa-miR-548av-5p
- hsa-miR-1289
- hsa-miR-641
- hsa-miR-199a-5p
- hsa-miR-106b-5p
- hsa-miR-548k
- hsa-miR-126-5p
- hsa-miR-526b-3p
- hsa-miR-218-5p
